Organism: Sus scrofa
Source: Gene Ontology annotations
Aspect: biological process
Evidence codes: IEA electronic annotation; ISS sequence or structural similarity

Genes annotated directly (2):
- SOX11 (SRY-box transcription factor 11): involved in, ISS; IEA
- TCF21 (transcription factor 21): involved in, ISS

Further genes annotated to more specific terms (4):
- BMP4 (bone morphogenetic protein 4)
- CTSH (cathepsin H)
- CTSZ (cathepsin Z)
- NKX2-1 (NK2 homeobox 1)

GO term: lung morphogenesis
The process in which the anatomical structures of the lung are generated and organized.
Identifier: GO:0060425
Parent terms: is a animal organ morphogenesis; part of lung development
Child terms with annotated genes: epithelial tube branching involved in lung morphogenesis (4)
